Signal Transduction of S1P Receptor(Mus musculus)
Mus musculus (genes given as human orthologs), Harmonizome dataset WikiPathways Pathways

Link: http://www.wikipathways.org/instance/WP57_r78439
Set type: pathway

Genes (22):
- AKT1 (AKT serine/threonine kinase 1)
- AKT2 (AKT serine/threonine kinase 2)
- AKT3 (AKT serine/threonine kinase 3)
- ASAH2 (N-acylsphingosine amidohydrolase 2)
- GNAI1 (G protein subunit alpha i1)
- GNAI2 (G protein subunit alpha i2)
- GNAI3 (G protein subunit alpha i3)
- MAPK1 (mitogen-activated protein kinase 1)
- MAPK12 (mitogen-activated protein kinase 12)
- MAPK3 (mitogen-activated protein kinase 3)
- MAPK6 (mitogen-activated protein kinase 6)
- MAPK7 (mitogen-activated protein kinase 7)
- PIK3C2G (phosphatidylinositol-4-phosphate 3-kinase catalytic subunit type 2 gamma)
- PLCB3 (phospholipase C beta 3)
- RACGAP1 (Rac GTPase activating protein 1)
- S1PR1 (sphingosine-1-phosphate receptor 1)
- S1PR2 (sphingosine-1-phosphate receptor 2)
- S1PR3 (sphingosine-1-phosphate receptor 3)
- S1PR5 (sphingosine-1-phosphate receptor 5)
- SMPD2 (sphingomyelin phosphodiesterase 2)
- SPHK1 (sphingosine kinase 1)
- SPHK2 (sphingosine kinase 2)
